Structure: ABalaapapp
Species: Caenorhabditis elegans
Database: Alliance of Genome Resources curated wild-type expression
Description: embryonic cell
Identifier: WBbt:0006137
Parent terms: is a embryonic cell

Genes expressed here (2):
- egl-18 (Putative transcription factor egl-18): (Nematoda Life Stage, in situ reporter) PMID:11532911
- elt-6 (Transcription factor elt-6): (Nematoda Life Stage, in situ reporter) PMID:11532911
